# Abnormal liver physiology

Organism: Homo sapiens
Source: Human Phenotype Ontology gene annotations

Any functional anomaly of the liver.

Genes with this phenotype in their diseases (1):
- ALMS1 (ALMS1 centrosome and basal body associated protein): Alström syndrome (ORPHA:64, frequent)

Further genes annotated to more specific terms (27):
ABCB11 ABCB4 AKR1D1 AMACR AP1B1 AP1S1 ASAH1 ATP8B1 CYP7B1 FH FOCAD HBB HSD3B7 IARS1 MPV17 PEX14 PGM1 PKHD1 PSKH1 SC5D SLC25A13 SLC2A2 SLC51A TJP2 UBR1
VPS50 ZFYVE19

Identifier: HP:0031865
Synonyms: Abnormal hepatic physiology
Parent terms: is a Abnormality of the liver; is a Abnormal hepatobiliary system physiology
Child terms with annotated genes: Intrahepatic cholestasis (26); Decreased portal vein velocity (1)
